microRNA set: intracellular protein-containing complex (GO:0140535)
Species: Mus musculus
Database: miEAA, GO Annotations indirect mature

microRNAs (1):
- mmu-miR-425-5p
